# u373mg

Organism: Homo sapiens
Source: Harmonizome dataset GeneRIF Biological Term Annotations
Set type: biological term
Association: gene-biological term associations from literature-supported statements describing functions of genes
Measurement: association by literature curation

Genes (9):
CRYAB, GFAP, IFIH1, MCM3, NFKB1, PLAU, PLAUR, SLC15A2, TNF
